# LHX9 (LIM homeobox 9)

Organism: Homo sapiens
Source: ChEA3 tissue library, retina
Content: genes co-expressed with the factor in samples of this tissue

Co-expressed genes (300):
LGR4 RORB ILDR2 ZNF704 CSRNP3 PHIP BHLHE22 SORCS1 GPM6A SOX4 CREB1 PTPRZ1 HECTD2 NEUROG2 FAM184B DENND11 MAGI1 ZEB2 GLI3 DPY19L2 ZBTB10 ZC3H12C CREBZF ASCL1 PGAP1
P2RY1 ADGRL3 LRRTM3 TRDMT1 CPSF6 MEIS1 MAB21L1 SSBP2 FBXW7 STON1 TFDP2 PRDM13 THSD7A EPC2 TTC21B PROKR1 SENP7 ZNF385D MYB NKTR RFX3 TIA1 EPHB2 NWD2 CCDC88A
FRYL ARHGEF26 ADGRL2 MARCKS SLCO5A1 ZNF292 PTPRG ANKRD20A2P PHF20L1 MED13L PURG SOX2 ZNF84 NEUROD4 MOB3B UBR5 ZNF117 AIF1L STOX2 NAA16 GTF2IRD2B FOXP2 AMER2 CXXC4 SF3B1
USP47 LRP6 ZNF454 TRIM71 TRIM13 STAG1 PAN3 CHD7 PTPRD NCAM1 KLF12 SAMTOR NR2E1 PLXNC1 TMTC2 RP11-3B12.4 TTC23L DCAF16 KALRN RP11-488L18.6 RPL12P30 ZNF608 PTPRQ SCN3A NSD3
ZFP62 TOP2B FAT3 SREK1 ZNF662 NBEA PLPPR1 CLVS1 KMT5B PCM1 BAZ2B MATR3 ZNF300P1 MPPED2 TTC14 PLEKHA1 TRIM33 SRGAP3 ZNF354C CNOT2 GRIA4 PNISR PRDM1 RIPOR2 C2CD5
MON2 ANGPTL1 TET1 RP11-480N24.4 UBXN7 N4BP2 RBM12B CCDC14 CNOT6L EML4 HNRNPH1 TRIM24 SNRPGP10 ATF7IP DLL1 SFPQ ADGRB3 ZBTB37 ZNF596 SCYL3 HP1BP3 P2RY12 MAP3K7 LRRN3 RGS22
DMTF1 FUT9 PTPRO SEPSECS RP11-195B21.3 LCORL CRACD SP3 MAPK8 CDH12P2 PCDHB3 PCDHB12 PAX6 SYT6 HDAC9 MMP16 DACH1 EEPD1 ZNF300 MTF2 HES5 GTF2I CEP97 EFCAB7 ZNF248
CCDC39 KCNMB4 OGA GRIP1 GRIK2 NPY1R TRMT13 MTERF2 NRARP TUT4 POU3F2 HEYL RP11-204M4.1 ARHGAP21 PDS5B SEMA5A MSL2 CCNT2 TMTC4 EMSY PRRT4 CR848007.2 ZBTB18 PHTF1 FZD5
ZNF713 FAM76B WDR19 U2SURP MED23 SNAPC3 DST ANKRD20A1 TDRD6 CTD-2195M15.1 NR2C2 CLK1 DPY19L2P1 ART3 SULT1C4 PRDM10 ERV3-1 N4BP2L2 NES ANKRD10 EPC1 TNKS ZSCAN23 C9orf72 PCMTD1
LRRTM2 NIPBL MED28 NHLRC3 CLASP2 CASD1 PPIEL SLC25A27 AGO4 C14orf39 NHLRC2 GRIN3A CGGBP1 C11orf87 CENPC KIT REV1 UBN2 CAND1 SPAST FUBP1 SMARCAD1 RP11-524C21.1 FAM117B ANKRD26P4
KLHL7 TMEM218 UHRF2 STAG3 ZFP37 AP002530.2 TTLL7 ACVR2A BCLAF1 TRAPPC11 DAPK1 TMEM161B SECISBP2 PCDHB15 AKT3 CNTRL ANAPC4 KDM5A PDE7A B3GLCT DENND4C CELF2 STON2 ZNF660 ZDHHC17
BACH2 BTAF1 CUX2 BTNL2 SESTD1 SNCAIP RBM5 ZBTB41 SORCS2 JAKMIP2 MAEL RSBN1 PGBD4P3 ZNF3 PHF14 INTS8 ZKSCAN7 PCF11 BCHE RBBP4 ZNF214 DCLK2 RGS17 PCGF3 WDFY3
